acetolactate synthase activity
Candida tropicalis MYA-3404, Gene Ontology annotations

Catalysis of the reaction: H+ + 2 pyruvate = (2S)-2-acetolactate + CO2. Can also convert 2-oxobutanoate and pyruvate to (S)-2-ethyl-2-hydroxy-3-oxobutanoate.

Identifier: GO:0003984
Parent terms: is a transketolase or transaldolase activity
Aspect: molecular function
Evidence codes: IEA electronic annotation

Genes annotated directly (2):
- ILV2 (acetolactate synthase catalytic subunit): enables, IEA
- ILV6 (acetolactate synthase regulatory subunit): enables, IEA
